# platelet aggregation pathway

Organism: Rattus norvegicus
Source: Rat Genome Database Pathway Ontology annotations
Evidence codes: ISO sequence orthology

The pathway involving the attachment of platelets to one another and leading to the formation of a thrombus. Platelet attachment can be induced by a variety of agents.

Genes annotated directly (7):
- Gp9 (glycoprotein IX (platelet)): ISO PMID:11487006
- Gp1ba (glycoprotein Ib platelet subunit alpha): ISO PMID:11487006
- Itgb3 (integrin subunit beta 3): ISO PMID:16322781
- Gp1bb (glycoprotein Ib platelet subunit beta): ISO PMID:11487006
- Gp6 (glycoprotein 6): ISO PMID:23815599; ISO PMID:35008781
- Gp5 (glycoprotein V (platelet)): ISO PMID:11487006
- Vwf (von Willebrand factor): ISO PMID:11487006

Identifier: PW:0000508
Parent terms: part of hemostasis pathway
